GO term: insect visual primordium formation
Species: Drosophila melanogaster
Database: Gene Ontology annotations
Description: Establishment of the optic lobe placode. In Drosophila, for example, the placode appears in the dorsolateral region of the head in late stage 11 embryos and is the precursor to the larval visual system.
Identifier: GO:0001744
Synonyms: optic lobe and Bolwig's organ precursor formation; optic lobe placode formation
Parent terms: is a ectodermal placode formation; part of insect visual primordium development
Aspect: biological process
Evidence codes: IMP mutant phenotype

Genes annotated directly (4):
- so (sine oculis): involved in, IMP PMID:10357938
- eya (eyes absent): involved in, IMP PMID:10357938
- egh (egghead): involved in, IMP PMID:16182276
- brn (brainiac): involved in, IMP PMID:16182276
